Organism: Homo sapiens
Source: miEAA, NPInter mature

microRNAs (16):
hsa-miR-30d-3p, hsa-miR-3184-5p, hsa-miR-579-3p, hsa-miR-30e-3p, hsa-miR-3174, hsa-miR-219a-1-3p, hsa-miR-205-3p, hsa-miR-664a-3p, hsa-miR-3163, hsa-miR-548c-3p, hsa-miR-616-3p, hsa-miR-3129-5p, hsa-miR-335-3p, hsa-miR-577, hsa-miR-30a-3p, hsa-miR-373-3p

microRNA set: AS3MT
